Back Pain
Homo sapiens, Harmonizome dataset CTD Gene-Disease Associations

An unpleasant sensation characterized by physical discomfort (such as pricking, throbbing, or aching) localized to the back. (Human Phenotype Ontology, HP_0003418)

Link: http://ctdbase.org/detail.go?type=disease&acc=MESH:D001416
Set type: disease
Association: gene-disease associations by manual literature curation
Measurement: association by literature curation

Genes (45):
PLAT, CASP3, TNF, BCL2, ABCB1, IL6, BAX, CCL2, IL1B, SLC22A2, CAT, CYCS, CYP1A2, CDKN1A, MAPK3, MAPK1, CXCL8, VCAM1, IL10, CCL3, CYP2D6, ABCC4, AGT, FOS, NR3C1,
RELA, SELL, POR, SERPINE1, ICAM1, PTGS1, IL1A, CASP9, MMP9, UGT1A1, CYP3A4, OPRK1, UGT1A10, TGFB1, VEGFA, SLC22A6, CES2, MYC, RB1, STMN1
